Organism: Mus musculus
Source: MSigDB 2026.2.Mm, GO biological process

Members (708):
Aacs, Aanat, Abat, Abca12, Abcb1a, Abcb1b, Abcc2, Abcc8, Abcg1, Ace, Ace2, Ace3, Acsl4, Acvr1c, Acvr2a, Acvr2b, Adam10, Adcy5, Adcy8, Adcyap1, Adh1, Adh4, Adh6a, Adh6b, Adh7,
Adipoq, Adm, Adora1, Adora3, Adra2a, Afp, Agt, Agtr1a, Agtr2, Ahdc1, Aimp1, Akr1b1, Akr1b10, Akr1b7, Akr1b8, Akr1c13, Akr1c14, Akr1c18, Akr1c19, Akr1c21, Akr1c6, Akr1d1, Aldh1a1, Aldh1a2, Aldh1a3,
Aldh1a7, Aldh8a1, Aldoa, Alox5, Anpep, Anxa1, Anxa5, Aox1, Apln, Aqp1, Arhgef7, Arl15, Arnt, Arrb1, Asmt, Atg7, Atp1a1, Atp6ap2, Awat2, Bad, Baiap3, Bbs1, Bcat2, Bco1, Bco2,
Bglap2, Birc5, Blk, Bmal1, Bmp2, Bmp5, Bmp6, Bmpr1b, Brsk2, Btk, C1qtnf1, C1qtnf12, C1qtnf3, C2cd2l, Cacna1a, Cacna1c, Cacna1d, Cacna1e, Cacna1h, Cacna2d1, Cacng4, Camk2n1, Camp, Capn10, Cartpt,
Cask, Casr, Ccdc186, Cckar, Cckbr, Ccl5, Ccn3, Cd38, Cdk16, Cel, Cela2a, Ces1a, Ces1b, Ces1c, Ces1d, Ces1e, Ces1f, Ces1g, Ces1h, Ces2a, Ces2c, Ces2e, Ces2g, Ces2h, Cga,
Chd7, Chga, Chst10, Chst8, Clcf1, Clcn2, Clock, Cnr1, Cntf, Comt, Corin, Cpa3, Cpa4, Cpe, Cplx1, Cplx3, Cpq, Cpt1a, Crabp2, Creb1, Crh, Crhbp, Crhr1, Crhr2, Cry1,
Cry2, Crym, Ctns, Ctsb, Ctsk, Ctsl, Cyb5r4, Cyp11a1, Cyp11b1, Cyp11b2, Cyp17a1, Cyp19a1, Cyp1a1, Cyp1a2, Cyp1b1, Cyp21a1, Cyp26a1, Cyp26b1, Cyp26c1, Cyp27a1, Cyp27b1, Cyp2c40, Cyp2c54, Cyp2c55, Cyp2c65,
Cyp2c66, Cyp2c67, Cyp2c68, Cyp2c69, Cyp2d22, Cyp2j5, Cyp2s1, Cyp2w1, Cyp3a11, Cyp3a16, Cyp3a41a, Cyp3a44, Cyp46a1, Dab2, Ddo, Dgat1, Dgat2, Dgkq, Dhrs11, Dhrs2, Dhrs3, Dhrs4, Dhrs7, Dhrs7l, Dhrs9,
Dio1, Dio2, Dio3, Disp1, Dkk3, Doc2b, Drd2, Duox1, Duox2, Duoxa1, Duoxa2, Dynll1, Ece1, Ece2, Ecrg4, Edn1, Edn2, Edn3, Ednrb, Eef1ece2, Efna5, Egfr, Egr1, Eipr1, Enpep,
Enpp1, Ensa, Eny2, Epha5, Ero1b, Esr1, Exoc3l, Fabp1, Fam3a, Fam3b, Fam3d, Fdx1, Ffar1, Ffar2, Ffar3, Ffar4, Fga, Fgb, Fgf23, Fgfr1, Fgfr4, Fgg, Fkbp1b, Foxa1, Foxa2,
Foxd1, Foxe1, Foxl2, Foxo1, Fshb, Fshr, Fto, Furin, Fzd4, G6pc2, Gabbr1, Gal, Galr1, Gata3, Gcg, Gck, Gcnt4, Gdf9, Gh, Ghr, Ghrh, Ghrhr, Ghrl, Ghsr, Gip,
Gipr, Gja1, Glp1r, Glrx, Glud1, Glul, Gm2044, Gm28040, Gnai1, Gnao1, Gnaq, Gnas, Gnaz, Gnb3, Gper1, Gpld1, Gpr119, Gpr27, Gpr39, Gpr68, Gprc6a, Grp, Gulp1, H6pd, Hadh,
Hcar2, Hcfc1, Hdac1, Hfe, Hid1, Hif1a, Hmga1, Hmga2, Hmgcr, Hmgn3, Hnf1a, Hnf1b, Hnf4a, Hpn, Hsd11b1, Hsd17b1, Hsd17b10, Hsd17b11, Hsd17b12, Hsd17b2, Hsd17b3, Hsd17b4, Hsd17b6, Hsd17b7, Hsd17b8,
Hsd3b1, Hsd3b2, Hsd3b3, Hsd3b4, Hsd3b5, Hsd3b6, Hsd3b9, Hsdl1, Hsp90b1, Htr1a, Htr2c, Htt, Ide, Ifng, Igf1, Igf1r, Igf2, Igfbp3, Ighe, Il10, Il10ra, Il11, Il1b, Il1rn, Il6,
Ildr1, Ildr2, Inha, Inhba, Inhbb, Ins2, Irs1, Irs2, Isl1, Itsn1, Iyd, Jagn1, Jak2, Kalrn, Kcnb1, Kcnj11, Kcnj6, Kcnk16, Kcnk9, Kcnma1, Kcnn4, Kcnq1, Kdm5b, Kif5b, Kiss1r,
Klf7, Lcn5, Lep, Lepr, Lhcgr, Lif, Lipe, Lrat, Lrp1, Lrp5, Lrrc8a, Ltbp4, Lvrn, Lyn, Madd, Mafa, Map4k4, Mc2r, Mc4r, Mcpt4, Mcu, Med1, Mep1a, Mfn2, Midn,
Mir130a, Mir200a, Mir205hg, Mir410, Mlxipl, Mme, Mpc2, Mrgpre, Mtnr1a, Mtnr1b, Mup1, Mup11, Mup2, Mup3, Mup4, Mup5, Myb, Myh9, Myo5a, Myrip, Myt1, Nadk, Naglu, Ncoa6, Ndst2,
Ndufaf2, Nell2, Neurod1, Niban2, Nkx3-1, Nkx6-1, Nlgn2, Nmb, Nmu, Nmur1, Nnat, Nos1, Nos2, Npff, Npvf, Npy1r, Nr0b2, Nr1d1, Nr1h4, Nr3c1, Nr5a1, Nr5a2, Nrg1, Nrxn1, Nucb2,
Oga, Oprk1, Oprm1, Osbp, Osm, Oxct1, Oxt, P2ry1, P4hb, Papss2, Park7, Pask, Pax8, Pck2, Pclo, Pcsk1, Pcsk1n, Pcsk2, Pcsk4, Pcsk5, Pcsk6, Pde1c, Pde3b, Pde4c, Pde8b,
Pdgfra, Pdx1, Per2, Pex5l, Pfkfb1, Pfkfb2, Pfkl, Pfkm, Pick1, Pim3, Piwil4, Pla2g3, Pla2g6, Plb1, Plekha1, Pmch, Pnlip, Pnpla2, Pomc, Por, Ppard, Pparg, Ppargc1a, Ppp3ca, Ppp3cb,
Prcp, Prep, Prkaca, Prkcd, Prkce, Prkd1, Prkn, Prlhr, Prmt3, Psg18, Psmd9, Ptger3, Ptger4, Ptpmt1, Ptpn11, Ptprn, Ptprn2, Rab11b, Rab11fip1, Rab11fip2, Rab11fip3, Rab11fip5, Rab1a, Rab3a, Rab44,
Rab8b, Rac1, Raf1, Rapgef4, Rasl10b, Rbm4, Rbp1, Rbp4, Rdh1, Rdh10, Rdh11, Rdh12, Rdh13, Rdh14, Rdh16, Rdh16f2, Rdh19, Rdh5, Rdh7, Rdh8, Rdh9, Ren1, Rest, Retn, Retsat,
Rfx3, Rfx6, Rims2, Rpe65, Rph3al, Rptor, Runx1, Safb, Scarb1, Scg5, Schip1, Scnn1b, Scp2, Sct, Sdr16c5, Sdr9c7, Selenom, Selenot, Serp1, Serpina7, Sgpl1, Shh, Sidt2, Sin3a, Sirt1,
Sirt3, Sirt4, Sirt6, Slc16a1, Slc16a10, Slc16a2, Slc17a4, Slc18a2, Slc25a12, Slc25a22, Slc26a7, Slc2a2, Slc30a5, Slc30a8, Slc39a14, Slc3a2, Slc5a5, Slc7a5, Slc7a8, Slc8b1, Slc9b2, Slco1a5, Slco1c1, Slco4a1, Slco6c1,
Smad2, Smad4, Smpd3, Snap23, Snap25, Snapin, Snord32a, Snord33, Snord34, Snord35a, Snx19, Snx4, Sox11, Sox4, Sox8, Spp1, Srd5a1, Srd5a2, Srebf1, Sri, Srrm3, Sstr5, Star, Stard3, Stat5b,
Stc2, Stub1, Stx1a, Stx4a, Stxbp3, Stxbp4, Stxbp5l, Sult1a1, Sult1b1, Sult1e1, Sult2a1, Sult2a2, Sult2a3, Sult2a4, Sult2a5, Sult2a6, Sult2a7, Sult2a8, Sybu, Syt13, Syt4, Syt7, Syt9, Sytl4, Tac1,
Tacr1, Tacr2, Tacr3, Tardbp, Tbc1d1, Tbx3, Tcf7l2, Tcirg1, Tfap2b, Tfr2, Tg, Tgs1, Tiam1, Tiparp, Tm7sf3, Tmf1, Tnf, Tnfsf11, Tpo, Trh, Trpa1, Trpm2, Trpm4, Trpm5, Trpv4,
Trpv6, Tspo, Tubb1, Tunar, Ube2q1, Ucn, Ucn2, Ucn3, Ucp2, Ugt1a1, Ugt1a2, Ugt1a6a, Ugt1a6b, Ugt1a7c, Ugt1a8, Ugt1a9, Ugt2b1, Ugt2b34, Ugt2b5, Uqcc2, Uts2, Vamp2, Vamp8, Vdr, Vgf,
Vip, Vsnl1, Wnk4, Wnt4, Yipf5, Ywhaz, Zbed6, Zmpste24

Set: GOBP_REGULATION_OF_HORMONE_LEVELS
regulation of hormone levels
Exact source: GO:0010817
